microRNA set: GO0035198 mirna binding
Species: Homo sapiens
Database: miEAA, miRWalk GO mature

microRNAs (46):
hsa-miR-125a-5p, hsa-let-7c-5p, hsa-let-7d-5p, hsa-let-7a-5p, hsa-miR-519a-3p, hsa-miR-98-5p, hsa-miR-125b-5p, hsa-miR-21-5p, hsa-miR-221-3p, hsa-miR-107, hsa-miR-24-3p, hsa-miR-429, hsa-miR-197-3p, hsa-miR-122-5p, hsa-miR-296-3p, hsa-miR-374a-5p, hsa-miR-215-5p, hsa-miR-522-3p, hsa-miR-222-3p, hsa-miR-140-5p, hsa-let-7b-5p, hsa-miR-154-5p, hsa-miR-223-3p, hsa-miR-335-5p, hsa-miR-34c-5p,
hsa-miR-103a-3p, hsa-let-7e-5p, hsa-miR-16-5p, hsa-miR-425-5p, hsa-miR-34b-3p, hsa-miR-34a-5p, hsa-miR-155-5p, hsa-miR-18a-5p, hsa-miR-29c-3p, hsa-let-7b, hsa-miR-92a-3p, hsa-miR-130a-3p, hsa-miR-128-3p, hsa-miR-29a-3p, hsa-miR-26b-5p, hsa-let-7d, hsa-miR-126-3p, hsa-miR-192-5p, hsa-miR-124-3p, hsa-miR-130b-3p, hsa-miR-145-5p
